# MRS 1754

Organism: Homo sapiens
Source: DSigDB
Evidence: PubChem bioassay activity

Targets (3):
- CYP1A2 (cytochrome P450 family 1 subfamily A member 2)
- MDM2 (MDM2 proto-oncogene)
- MDM4 (MDM4 regulator of p53)
